CCND1
Homo sapiens, miEAA, miRTarBase mature

microRNAs (250):
hsa-let-7a-3p hsa-let-7a-5p hsa-let-7b-5p hsa-let-7c-5p hsa-let-7d-5p hsa-let-7e-5p hsa-let-7f-5p hsa-let-7g-5p hsa-let-7i-5p hsa-miR-1-3p hsa-miR-101-3p hsa-miR-106a-5p hsa-miR-106b-5p hsa-miR-1193 hsa-miR-1199-3p hsa-miR-122b-3p hsa-miR-1234-3p hsa-miR-1243 hsa-miR-1253 hsa-miR-1257 hsa-miR-1271-5p hsa-miR-1276 hsa-miR-1293 hsa-miR-1299 hsa-miR-138-5p
hsa-miR-142-5p hsa-miR-145-3p hsa-miR-146a-5p hsa-miR-147a hsa-miR-152-3p hsa-miR-155-5p hsa-miR-15a-5p hsa-miR-15b-5p hsa-miR-16-1-3p hsa-miR-16-5p hsa-miR-17-5p hsa-miR-183-5p hsa-miR-18a-5p hsa-miR-18b-5p hsa-miR-1910-3p hsa-miR-1915-5p hsa-miR-193a-3p hsa-miR-193b-3p hsa-miR-195-5p hsa-miR-196a-5p hsa-miR-19a-3p hsa-miR-19b-1-5p hsa-miR-202-3p hsa-miR-204-3p hsa-miR-206
hsa-miR-20a-5p hsa-miR-20b-5p hsa-miR-21-3p hsa-miR-211-5p hsa-miR-214-5p hsa-miR-216b-3p hsa-miR-223-5p hsa-miR-224-5p hsa-miR-2392 hsa-miR-24-3p hsa-miR-26b-5p hsa-miR-27a-3p hsa-miR-2861 hsa-miR-298 hsa-miR-29a-3p hsa-miR-302a-3p hsa-miR-302c-3p hsa-miR-3126-5p hsa-miR-3135a hsa-miR-3147 hsa-miR-3148 hsa-miR-3153 hsa-miR-3157-5p hsa-miR-3170 hsa-miR-3179
hsa-miR-3189-5p hsa-miR-3191-5p hsa-miR-3202 hsa-miR-323a-5p hsa-miR-323b-3p hsa-miR-326 hsa-miR-330-5p hsa-miR-338-3p hsa-miR-340-5p hsa-miR-342-5p hsa-miR-34a-3p hsa-miR-34a-5p hsa-miR-34b-3p hsa-miR-34c-5p hsa-miR-3609 hsa-miR-3648 hsa-miR-365a-3p hsa-miR-3663-5p hsa-miR-369-3p hsa-miR-3714 hsa-miR-374a-5p hsa-miR-374b-5p hsa-miR-380-5p hsa-miR-383-5p hsa-miR-3907
hsa-miR-3919 hsa-miR-3922-5p hsa-miR-3940-5p hsa-miR-3941 hsa-miR-3973 hsa-miR-424-5p hsa-miR-425-5p hsa-miR-4261 hsa-miR-4311 hsa-miR-432-3p hsa-miR-4425 hsa-miR-4458 hsa-miR-4464 hsa-miR-448 hsa-miR-4483 hsa-miR-449a hsa-miR-4500 hsa-miR-4524a-5p hsa-miR-4524b-5p hsa-miR-4533 hsa-miR-4537 hsa-miR-4633-3p hsa-miR-4643 hsa-miR-4646-5p hsa-miR-4651
hsa-miR-466 hsa-miR-4664-5p hsa-miR-4666a-3p hsa-miR-4666a-5p hsa-miR-4672 hsa-miR-4691-3p hsa-miR-4691-5p hsa-miR-4694-3p hsa-miR-4708-5p hsa-miR-4709-3p hsa-miR-4715-5p hsa-miR-4716-3p hsa-miR-4720-3p hsa-miR-4731-5p hsa-miR-4735-3p hsa-miR-4746-3p hsa-miR-4747-5p hsa-miR-4748 hsa-miR-4756-3p hsa-miR-4758-3p hsa-miR-4781-3p hsa-miR-4782-5p hsa-miR-4789-3p hsa-miR-4796-3p hsa-miR-4797-5p
hsa-miR-4803 hsa-miR-4804-3p hsa-miR-490-3p hsa-miR-491-3p hsa-miR-494-3p hsa-miR-497-5p hsa-miR-5009-3p hsa-miR-5010-3p hsa-miR-503-5p hsa-miR-5087 hsa-miR-513a-5p hsa-miR-516b-5p hsa-miR-518c-5p hsa-miR-5196-5p hsa-miR-5197-3p hsa-miR-519d-3p hsa-miR-520a-3p hsa-miR-520b-3p hsa-miR-526b-3p hsa-miR-541-5p hsa-miR-545-3p hsa-miR-548ah-5p hsa-miR-548an hsa-miR-548av-5p hsa-miR-548k
hsa-miR-556-5p hsa-miR-5572 hsa-miR-558 hsa-miR-5587-5p hsa-miR-5589-5p hsa-miR-5590-3p hsa-miR-563 hsa-miR-5692b hsa-miR-5692c hsa-miR-5699-5p hsa-miR-5706 hsa-miR-574-5p hsa-miR-576-3p hsa-miR-593-3p hsa-miR-593-5p hsa-miR-603 hsa-miR-6077 hsa-miR-608 hsa-miR-625-5p hsa-miR-646 hsa-miR-6500-3p hsa-miR-6500-5p hsa-miR-651-3p hsa-miR-6511a-5p hsa-miR-653-3p
hsa-miR-655-5p hsa-miR-668-3p hsa-miR-6733-5p hsa-miR-6735-3p hsa-miR-6737-5p hsa-miR-6739-5p hsa-miR-6747-5p hsa-miR-6748-3p hsa-miR-676-5p hsa-miR-6764-3p hsa-miR-6768-5p hsa-miR-6792-3p hsa-miR-6794-5p hsa-miR-6812-5p hsa-miR-6818-5p hsa-miR-6819-5p hsa-miR-6824-3p hsa-miR-6838-5p hsa-miR-6843-3p hsa-miR-6848-3p hsa-miR-6855-5p hsa-miR-6867-5p hsa-miR-6873-5p hsa-miR-6874-5p hsa-miR-6875-5p
hsa-miR-6884-3p hsa-miR-6885-3p hsa-miR-708-5p hsa-miR-7107-5p hsa-miR-7112-3p hsa-miR-758-5p hsa-miR-7706 hsa-miR-7845-5p hsa-miR-8054 hsa-miR-8066 hsa-miR-8068 hsa-miR-8069 hsa-miR-8080 hsa-miR-875-3p hsa-miR-876-3p hsa-miR-891b hsa-miR-892b hsa-miR-9-5p hsa-miR-92a-3p hsa-miR-93-5p hsa-miR-944 hsa-miR-95-3p hsa-miR-9500 hsa-miR-96-5p hsa-miR-98-5p
